Organism: Homo sapiens
Source: Harmonizome dataset DISEASES Text-mining Gene-Disease Association Evidence Scores 2025
Set type: disease
Association: gene-disease associations from automated text-mining of biomedical literature
Measurement: association by text-mining

Genes (343):
CFTR, CRP, ALB, MLN, SLC26A9, ATP12A, ATP4A, IL6, GHRL, GPT, CEACAM5, TNF, IL1B, MLNR, SLC6A14, F2, GUCY2C, TAC1, VIP, GHSR, SST, SLC9A3, INS, IL10, OPRM1,
ERAS, GUCA2B, F3, GCG, ANO1, FABP2, GUCA2A, GAST, PTGS2, NPR3, KIT, MPO, IFNG, CD4, TLR4, CAGE1, CXCL8, CRH, GOT2, IL1A, GPT2, VPS26C, CELA1, CKM, POMC,
CKMT2, CKMT1B, CKB, TTR, HTR4, CCL2, FOS, CSF3, LIPN, ACHE, PCSK5, CCK, TRPV1, TRPA1, MAPK8IP1, CELA3B, AVP, CYP3A4, HMOX1, TGFB1, CRHR2, RFLNB, IL17A, KRT20, CLCA1,
CRHR1, CHAT, CD8A, CD34, BCHE, IL2, PYY, ACE, STAT3, CLCA4, MBOAT4, SLC26A3, SERPINA1, ICAM1, KRT7, AFP, REN, IL4, LTF, ACE2, SYP, TACR1, NOS1, NPY, HMOX2,
REG3A, CDX2, RAB11B, CHGA, JAK2, OXT, HTR2B, PNLIP, OCLN, PRSS1, KLK3, SCT, CD68, IL13, PIK3C2A, PDPN, TLR2, HP, NOS2, NTS, MYD88, PTPRN, EGFR, IGF1, SI,
NCAM1, GLP2R, PPIG, TJP1, ENO2, S100B, KNG1, CYP2D6, ANK1, KRAS, ADM, AKT1, MGAM, CD274, CSF1, SLC4A4, CX3CR1, PTPRC, TP53, SCNN1B, CYP1A2, PPY, MYH14, CCR2, CSF2,
UCHL1, JUN, NUCB2, CLCA2, IL1R1, IL18, ADRB2, TRPV4, BRAF, TRH, CALB2, CLDN2, MTOR, UCN, ITGAM, HMGB1, CLCN2, VWF, PTH, PRCC, DPP4, CCL3, ELANE, MB, GLP1R,
INSM1, IL5, AGT, LEP, GDNF, KRT222, CALCR, IL22, PDYN, SP9, PRKACA, MME, PRKACG, DKKL1, RAMP1, PXDNL, CXCL1, PXDN, HTR3A, C11orf65, EPO, PRKACB, MUC2, NGF, CLDN1,
FOXP3, GAPDH, CLDN7, MMP9, NFKB1, BLVRA, BMP2, RD3L, PDGFRA, MADCAM1, TPH1, CD79A, CTLA4, FN1, SERPINC1, BCL2, HRH2, ACTB, PLG, MUC20, ITGAE, NOD2, DNASE1, KCNH2, EGF,
PRKG2, PTGER4, TH, IFNA2, ACTG2, LY96, TRPM8, ERBB2, ITGAX, PIK3CA, IFNA1, GIP, PLAT, SLC26A4, UGT1A1, CCL28, CYP2C9, EDNRB, CTNNB1, EMD, SDC1, SLC26A6, CCKAR, GJA1, RET,
TACR2, SOX10, NOS3, MUC1, ORM2, PRSS58, CD163, SERPINE1, UGT1A8, AOC1, LGR5, P2RX2, SCN10A, UGT1A7, UGT1A6, MBL2, MAPK3, SERPING1, NPPB, CXCL10, MAPK8IP2, DEFA5, ORM1, FGF7, VIPR1,
LCN2, TRPC4, PDCD1, UGT1A4, APIP, BDNF, F7, MRC1, ALK, CASP3, CD19, WT1, UGT1A10, PIK3CG, PDE5A, IFRD1, ELAVL3, TNFRSF8, ESR1, ABCE1, MAOB, SERPINA11, PIK3CB, ALG2, FCGR1A,
PIK3CD, EHF, SPINK1, CTRB2, SLC6A4, CTRB1, CYP3A5, SLC18A3, SLC9A2, GPR39, F11R, IFNA10, IFNA6, CYP2B6, NPPA, FGF4, LRP5, KIF26A, IFNA4, B2M, IFNA16, PPARG, IFNA21, IFNA7, HTR1A,
IFNA14, TTC7A, IFNA8, HTR1B, IFNA5, IFNA13, CXCL2, MAOA, PRTN3, MUC5AC, ARRB2, ACR, CDKN2A, VIPR2, PECAM1, ELN, NR1H4, RETNLB

Gene list: Ileus
